GO term: regulation of intracellular lipid transport
Species: Mus musculus
Database: Gene Ontology annotations
Description: Any process that modulates the frequency, rate or extent of the directed movement of lipids within cells.
Identifier: GO:0032377
Parent terms: is a regulation of lipid transport; is a regulation of intracellular transport
Regulates: regulates intracellular lipid transport
Child terms with annotated genes: negative regulation of intracellular lipid transport (2); positive regulation of intracellular lipid transport (4); regulation of intracellular sterol transport (8)
Aspect: biological process
Evidence codes: IBA biological aspect of ancestor; IEA electronic annotation; ISO sequence orthology; ISS sequence or structural similarity

Genes annotated directly (1):
- Tmem97 (transmembrane protein 97): involved in, ISS; IBA; IEA; ISO

Further genes annotated to more specific terms (8):
- Abca12 (ATP-binding cassette, sub-family A member 12)
- Abca2 (ATP-binding cassette, sub-family A member 2)
- Anxa2 (annexin A2)
- Arv1 (ARV1 homolog, fatty acid homeostasis modulator)
- Ldlrap1 (low density lipoprotein receptor adaptor protein 1)
- Nus1 (NUS1 dehydrodolichyl diphosphate synthase subunit)
- Pcsk9 (proprotein convertase subtilisin/kexin type 9)
- Scp2 (sterol carrier protein 2, liver)
